PMC2424193__F6
Homo sapiens, Harmonizome dataset PFOCR Pathway Figure Associations 2023

Chemical Rescue of ΔF508-CFTR Mimics Genetic Repair in Cystic Fibrosis Bronchial Epithelial Cells (Pathway Figure Optical Character Recognition, )

Study: PMC2424193
Link: https://pfocr.wikipathways.org/figures/PMC2424193__F6.html
Set type: pathway

Genes (19):
HSPA4 TRAF6 STAT3 CFTR HSPA5 TRAF2 TRA HSPD1 PDIA3 TNF HSPA8 IKBKE IL6 IKBKG NFKB1 IL4 HSPA1B IFNG IL10
